negative regulation of fatty acid biosynthetic process
Danio rerio, Gene Ontology annotations

Any process that stops, prevents, or reduces the frequency, rate or extent of the chemical reactions and pathways resulting in the formation of fatty acids.

Identifier: GO:0045717
Synonyms: down regulation of fatty acid biosynthetic process; down-regulation of fatty acid biosynthetic process; downregulation of fatty acid biosynthetic process; negative regulation of fatty acid anabolism; negative regulation of fatty acid biosynthesis; negative regulation of fatty acid formation
Parent terms: is a regulation of fatty acid biosynthetic process; is a negative regulation of fatty acid metabolic process; is a negative regulation of lipid biosynthetic process
Regulates: negatively regulates fatty acid biosynthetic process
Aspect: biological process
Evidence codes: IEA electronic annotation

Genes annotated directly (2):
- erlin1 (ER lipid raft associated 1): involved in, IEA
- erlin2 (ER lipid raft associated 2): involved in, IEA
